Organism: Bos taurus
Source: Gene Ontology annotations
Aspect: molecular function
Evidence codes: IBA biological aspect of ancestor; IEA electronic annotation

Genes annotated directly (3):
- ABHD5: enables, IEA
- AGPAT3 (1-acylglycerol-3-phosphate O-acyltransferase 3): enables, IEA
- AGPAT4 (1-acylglycerol-3-phosphate O-acyltransferase 4): enables, IEA

Genes annotated directly: enables, IBA (4):
- ABHD4 (abhydrolase domain containing 4, N-acyl phospholipase B)
- ABHD8 (abhydrolase domain containing 8)
- F1N7P3
- LPCAT1 (lysophosphatidylcholine acyltransferase 1)

Further genes annotated to more specific terms (7):
LCLAT1, AGPAT2, LOC100297709, GPAT3, LPCAT2, AGPAT1, PNPLA3

GO term: lysophosphatidic acid acyltransferase activity
Catalysis of the transfer of acyl groups from an acyl-CoA to lysophosphatidic acid to form phosphatidic acid.
Identifier: GO:0042171
Synonyms: LPAAT activity
Parent terms: is a lysophospholipid acyltransferase activity
Child terms with annotated genes: 1-acylglycerol-3-phosphate O-acyltransferase activity (10)
